# HKI-272

Organism: Homo sapiens
Source: DSigDB
Evidence: kinase inhibitor profiling, Kinome Scan panel

Targets (54):
- AXL (AXL receptor tyrosine kinase): Kd 190.0 nM
- BLK (BLK proto-oncogene, Src family tyrosine kinase): Kd 85.0 nM
- BTK (Bruton tyrosine kinase): Kd 160.0 nM
- CHEK2 (checkpoint kinase 2): Kd 850.0 nM
- CSF1R (colony stimulating factor 1 receptor): Kd 670.0 nM
- CSK (C-terminal Src kinase): Kd 550.0 nM
- CSNK1E (casein kinase 1 epsilon): Kd 290.0 nM
- EGFR (epidermal growth factor receptor): Kd 0.93 nM; Kd 1.1 nM; Kd 0.37 nM; Kd 0.67 nM
- EIF2AK4 (eukaryotic translation initiation factor 2 alpha kinase 4): Kd 96.0 nM
- ERBB2 (erb-b2 receptor tyrosine kinase 2): Kd 6.0 nM
- ERBB3 (erb-b2 receptor tyrosine kinase 3): Kd 7.7 nM
- ERBB4 (erb-b2 receptor tyrosine kinase 4): Kd 2.4 nM
- FER (FER tyrosine kinase): Kd 510.0 nM
- FES (FES proto-oncogene, tyrosine kinase): Kd 590.0 nM
- GAK (cyclin G associated kinase): Kd 250.0 nM
- HCK (HCK proto-oncogene, Src family tyrosine kinase): Kd 490.0 nM
- LCK (LCK proto-oncogene, Src family tyrosine kinase): Kd 120.0 nM
- LYN (LYN proto-oncogene, Src family tyrosine kinase): Kd 820.0 nM
- MAP2K1 (mitogen-activated protein kinase kinase 1): Kd 14.0 nM
- MAP2K2 (mitogen-activated protein kinase kinase 2): Kd 26.0 nM
- MAP2K5 (mitogen-activated protein kinase kinase 5): Kd 63.0 nM
- MAP2K7 (mitogen-activated protein kinase kinase 7): Kd 530.0 nM
- MAP3K12 (mitogen-activated protein kinase kinase kinase 12): Kd 370.0 nM
- MAP3K13 (mitogen-activated protein kinase kinase kinase 13): Kd 740.0 nM
- MAP3K19 (mitogen-activated protein kinase kinase kinase 19): Kd 16.0 nM
- MAP3K2 (mitogen-activated protein kinase kinase kinase 2): Kd 450.0 nM
- MAP3K3 (mitogen-activated protein kinase kinase kinase 3): Kd 130.0 nM
- MAP3K4 (mitogen-activated protein kinase kinase kinase 4): Kd 39.0 nM
- MAP4K1 (mitogen-activated protein kinase kinase kinase kinase 1): Kd 93.0 nM
- MAP4K2 (mitogen-activated protein kinase kinase kinase kinase 2): Kd 220.0 nM
- MAP4K3 (mitogen-activated protein kinase kinase kinase kinase 3): Kd 7.7 nM
- MAP4K4 (mitogen-activated protein kinase kinase kinase kinase 4): Kd 330.0 nM
- MAP4K5 (mitogen-activated protein kinase kinase kinase kinase 5): Kd 0.65 nM
- MERTK (MER proto-oncogene, tyrosine kinase): Kd 400.0 nM
- MINK1 (misshapen like kinase 1): Kd 29.0 nM
- NEK2 (NIMA related kinase 2): Kd 250.0 nM
- NUAK2 (NUAK family kinase 2): Kd 140.0 nM
- PAK1 (p21 (RAC1) activated kinase 1): Kd 210.0 nM
- PAK2 (p21 (RAC1) activated kinase 2): Kd 79.0 nM
- PRKD1 (protein kinase D1): Kd 820.0 nM
- SIK1 (salt inducible kinase 1): Kd 220.0 nM
- SLK (STE20 like kinase): Kd 66.0 nM
- STK10 (serine/threonine kinase 10): Kd 13.0 nM
- STK17A (serine/threonine kinase 17a): Kd 340.0 nM
- STK24 (serine/threonine kinase 24): Kd 6.5 nM
- STK25 (serine/threonine kinase 25): Kd 12.0 nM
- STK26 (serine/threonine kinase 26): Kd 7.4 nM
- STK3 (serine/threonine kinase 3): Kd 58.0 nM
- STK33 (serine/threonine kinase 33): Kd 940.0 nM
- STK4 (serine/threonine kinase 4): Kd 270.0 nM
- TIE1 (tyrosine kinase with immunoglobulin like and EGF like domains 1): Kd 390.0 nM
- TNIK (TRAF2 and NCK interacting kinase): Kd 140.0 nM
- TNK2 (tyrosine kinase non receptor 2): Kd 680.0 nM
- YES1 (YES proto-oncogene 1, Src family tyrosine kinase): Kd 240.0 nM
